# PIK3CG

Organism: Homo sapiens
Source: Harmonizome dataset Pathway Commons Protein-Protein Interactions
Set type: interacting protein
Association: protein-protein associations from low-throughput or high-throughput protein-protein interaction data
Measurement: association by data aggregation

phosphatidylinositol-4,5-bisphosphate 3-kinase, catalytic subunit gamma. This gene encodes a protein that belongs to the pi3/pi4-kinase family of proteins. The gene product is an enzyme that phosphorylates phosphoinositides on the 3-hydroxyl group of the inositol ring. It is an important modulator of extracellular signals, including those elicited by E-cadherin-mediated cell-cell adhesion, which plays an important role in maintenance of the structural and functional integrity of epithelia. In addition to its role in promoting assembly of adherens junctions, the protein is thought to play a pivotal role in the regulation of cytotoxicity in NK cells. The gene is located in a commonly deleted segment of chromosome 7 previously identified in myeloid leukemias. Several transcript variants encoding the same protein have been found for this gene. [provided by RefSeq, Sep 2013] (NCBI Entrez Gene Database, 5294)

Genes (287):
ABI1, ABI2, ACTB, ACTG1, ACTR2, ACTR3, ADAP1, AGL, AKT1, AKT2, AKT3, AMOT, ANGPT1, APC, ARAP3, ARF6, ARHGEF4, ARPC1A, ARPC2, ARPC3, ARPC4, ARPC5, ATG14, ATG2A, ATG3,
ATG4B, ATG7, BAIAP2, BAIAP2L1, BCR, BECN1, BRK1, BTK, CD247, CD28, CD37, CD3G, CD80, CD86, CDC42, CDK1, CEP170B, CEP43, CLINT1, CNTRL, CORO1C, CPSF6, CRADD, CUL3, CUX1,
CXCL12, CXCR4, CYFIP2, CYTH1, CYTH2, CYTH3, DCC, DFFA, DNAAF4, DOK1, EFNA5, EFNB1, EFNB2, EPHA8, EPHB1, EPHB2, EPHB3, EPS8, ERAS, FARS2, FCGR1A, FCGR2A, FCGR3A, FGF1, FGF10,
FGF16, FGF17, FGF18, FGF19, FGF2, FGF20, FGF22, FGF23, FGF3, FGF4, FGF5, FGF6, FGF7, FGF8, FGF9, FGFR1, FGFR1OP2, FGFR2, FGFR3, FGFR4, FLCN, FLNA, FNIP1, FYN, GAB1,
GAB2, GABARAP, GABARAPL1, GABARAPL2, GFPT1, GNB1, GNB3, GNG10, GNG12, GNG2, GNG3, GNG4, GNG5, GNG7, GNG8, GRAP2, GRB2, GRK2, GSN, GYG1, GYS1, HADHA, HADHB, HRAS, IGHG1,
IGHG2, IGHG3, IGHG4, IGKC, IGKV1-5, IGKV4-1, IGLC1, IGLC2, IGLC3, IGLC6, IL6ST, IPO5, ITK, JAK2, KBTBD6, KBTBD7, KDR, KEAP1, KIT, KL, KLB, KRAS, LAT, LAT2, LCK,
LCP2, LLGL1, LRRFIP1, LYN, MAP2K1, MAP3K5, MAP3K6, MAST3, MLF2, MRAS, MTOR, MYH10, MYH9, MYL12B, MYL6, MYO10, MYO18A, NCK1, NCKAP1, NCKIPSD, NEDD4, NEK9, NIPSNAP1, NIPSNAP2, NOP53,
NOTCH1, NRAS, NSMAF, NTN1, NTN3, NTN4, NTNG1, NTNG2, PARS2, PDE3B, PDE4D, PDGFA, PDGFB, PDGFC, PDGFD, PDGFRA, PDGFRB, PDPK1, PIK3C3, PIK3CA, PIK3CD, PIK3R4, PIK3R5, PIK3R6, PLCG1,
PLCG2, POLR2G, PRKAA1, PRKAA2, PRKAB2, PRKAG1, PRKAG2, PRKAR1A, PRKCA, PRKCB, PRKCD, PRKCE, PRKCG, PRKCH, PRKCI, PRKCQ, PRKCZ, PRKD1, PRKD2, PRKD3, PRMT7, PTK2, PTK2B, PTPN11, RABGAP1,
RAC1, RALY, RAPGEF3, RB1CC1, RBMX, RHOA, RIPK1, RRAS, RRAS2, RTCA, SAFB, SEC14L2, SET, SF3A2, SGK1, SH3PXD2A, SHC1, SMC1A, SMPD2, SOS1, SPRY1, SPRY2, SPRY3, SPRY4, SQSTM1,
SRBD1, STBD1, STIM1, STIM2, SYK, TBC1D2B, TEC, TEK, TMEM160, TMOD3, TP63, TPM2, TRADD, TRAF2, TRIM24, TXK, UBC, ULK1, USP45, UTRN, UVRAG, VAV1, VAV2, VAV3, VEGFA,
WAS, WASF1, WASF2, WASF3, WASL, WDR11, WIPF1, WIPF2, YLPM1, ZFR, ZMYM2, ZNF282

Link: http://www.ncbi.nlm.nih.gov/gene/5294
